ZNF579 (zinc finger protein 579)
Homo sapiens, ChEA3 tissue library, ovary

Content: genes co-expressed with the factor in samples of this tissue

Co-expressed genes (300):
RPS12P28, PAICSP4, RPL7P42, RP11-419C19.3, ATF4P1, ATF4P2, C16orf90, RP11-375N9.2, RP11-477L16.2, RPL23AP52, AC097721.1, TULP1, RP5-916O11.3, HSPD1P6, PHOX2B, KRT18P61, SDHCP2, RP11-325E14.2, UBE2L5, RNASE7, SP7, RP11-178C3.6, RPL18AP16, RP11-367E12.4, AC107982.4,
CTC-260E6.12, ANP32BP3, HMGB4, ADAM5, TMED10P1, PAX1, ATP5MC2P4, THEM5, CAAP1, RP11-428O23.1, HSFY1, RP11-603J24.7, VDAC1P2, RP11-281O15.2, RP5-1166A24.1, SPATA46, RP11-11M20.2, RP11-552F3.12, P2RY14, RP11-805F19.4, SMPX, ZMYND12, VIT, FXNP2, ANXA2P2,
ZNF428, SGF29, SIGLEC16, RP11-1275J23.3, CTD-2179L22.1, RP11-9E13.4, OR2D3, RPS3P7, RP13-93L13.2, RP11-747H12.5, RP11-69M1.4, CPNE9, RPL6P25, CTD-2647E9.1, OR1AA1P, SRRM1P3, RP11-81B10.2, RP11-403F21.4, SERBP1P3, RNF148, FAM204BP, IGHV5-78, RP11-235P11.1, C22orf46P, RP11-114H24.4,
ZNF585A, ZFP90, ZNF492, RP11-117N2.2, RP11-846F4.6, TEN1-CDK3, RPS2P32, RP5-1092L12.2, PCDH12, KRT8P33, ESYT3, NFKBID, ST13P3, HPGDS, UHRF2P1, PIK3IP1, OR1J1, IGHV3-42, ACTL6B, GTF2IP1, CBX3P9, ZNF883, HNRNPRP1, RGR, SOCS5P4,
RAB42, PCDHB10, CTD-2501B8.1, SH3GL1P2, RP11-159H10.1, CTD-2207O23.12, RP11-12A20.10, GP1BB, SENP2, SETBP1, KIF9, GPR63, RP11-462D18.2, RPL29P33, RORB, RPS3AP35, C21orf58, ITGA10, OR51R1P, INPP5K, RP11-460G11.2, RP11-510I6.2, LL0XNC01-131B10.2, RP3-337H4.6, TMEM106A,
RPL23AP30, CABP7, RP11-49I11.2, TRMT11, AACS, RP11-142C4.5, RP13-130D24.1, AP000687.1, ALPK1, AP3S2, KRT8P32, SMIM21, GAB2, MAML1, ING2, ABCB10P3, RP11-492I2.1, AC073135.8, CICP6, KRT18P24, RP11-438J1.1, CTD-2014B16.1, VSIG10L, BCLAF1, RP11-29H23.5,
PRSS35, AC110299.5, LL0XNC01-116E7.1, ARL10, SYT17, RP11-526D8.11, CTLA4, RP11-195E2.1, SHLD1, HAUS6P3, CTD-2270N23.1, SPDYA, SURF2, BMI1, CFAP107, CTC-329H14.1, PCDH11Y, MYLKP1, CYP2T1P, TFDP2, RPS3AP33, OPRK1, TRIM45, HMGB2P1, RP11-264F23.1,
NAT10, UBOX5, FAM135B, SLC25A28, RP11-489M13.1, UVRAG, MED15P9, PRND, AC016894.1, RP11-57B24.1, KRT8P2, ODAPH, RAP1BP1, MT1A, ALDH1L2, IMMP1L, SYT6, NBPF2P, GPR82, RP11-571F15.2, RP11-430L17.1, RPL23AP82, MYH3, PRRG4, NRBF2P5,
ATL1, FSTL4, SULT1A1, TSLIG3C, SH3PXD2A, JARID2, RP11-471B18.1, EIF4A1P7, THOC6, PRDX3P1, NAPEPLD, GS1-114I9.3, CSRNP2, RP4-539M6.19, ADAMTS7P1, DAQB-331I12.15, CHMP7, SQOR, RSL24D1P1, PKP1, SERPINA10, DCAF16, BTK, LURAP1, CACNG5,
UBE2J2, LA16C-431H6.6, RP3-382I10.3, RUNX1T1, PCBP3, RP4-714D9.4, EPM2A, TIPE3, IGHV3OR16-15, SPAAR, CFAP70, RP11-484L7.1, GM2A, PPIL3, ZNF718, KCNMB2, FAM90A20, TIAL1, ADGRF3, MS4A10, KRT18P38, TUBB6, SNX29P2, MNX1, RP11-166B2.1,
MSH6, CD40LG, MTND6P4, RP11-1396O13.2, RP11-465B22.3, PSG3, RP11-781E19.1, PCDHGA5, TRIM21, DTX3, RP11-154D6.2, ZP3, CDK11A, DYNLL2, PYROXD2, AC010150.1, RSPH9, SLC15A1, IFT27, RP11-290L1.4, KIAA0408, CHGB, R3HCC1, SS18L2, SKOR2,
SAP25, C12orf43, ABC13-47656900H15.1, GPATCH2L, LYG1, SYN1, HMGN2P15, AC005740.4, CTB-102L5.4, EMSY, RP3-354N19.3, NPM1P24, MTND4LP30, RP5-1056L3.3, ZNF239, VGLL4, RP11-435F17.3, RPL12P16, UBE2SP1, KRT8P14, SPATA1, CEACAMP1, PRSS27, GCAT, POLR3D
